Organism: Homo sapiens
Source: miEAA, GO Annotations indirect mature

microRNAs (61):
- hsa-miR-1228-3p
- hsa-miR-125a-3p
- hsa-miR-1285-3p
- hsa-miR-1304-3p
- hsa-miR-145-5p
- hsa-miR-1915-3p
- hsa-miR-196a-3p
- hsa-miR-203b-3p
- hsa-miR-25-3p
- hsa-miR-3155a
- hsa-miR-3155b
- hsa-miR-3157-5p
- hsa-miR-3187-3p
- hsa-miR-3187-5p
- hsa-miR-32-5p
- hsa-miR-363-3p
- hsa-miR-367-3p
- hsa-miR-378a-5p
- hsa-miR-3934-5p
- hsa-miR-4325
- hsa-miR-4435
- hsa-miR-4635
- hsa-miR-4680-5p
- hsa-miR-4701-5p
- hsa-miR-4726-3p
- hsa-miR-4755-3p
- hsa-miR-4772-3p
- hsa-miR-484
- hsa-miR-5001-3p
- hsa-miR-508-5p
- hsa-miR-5189-5p
- hsa-miR-548s
- hsa-miR-5571-5p
- hsa-miR-5586-3p
- hsa-miR-588
- hsa-miR-612
- hsa-miR-640
- hsa-miR-6512-3p
- hsa-miR-661
- hsa-miR-6720-5p
- hsa-miR-6736-3p
- hsa-miR-6764-5p
- hsa-miR-6778-3p
- hsa-miR-6787-3p
- hsa-miR-6790-3p
- hsa-miR-6791-3p
- hsa-miR-6821-3p
- hsa-miR-6829-3p
- hsa-miR-6836-3p
- hsa-miR-6840-3p
- hsa-miR-6849-3p
- hsa-miR-6860
- hsa-miR-6890-3p
- hsa-miR-7158-3p
- hsa-miR-764
- hsa-miR-766-3p
- hsa-miR-7703
- hsa-miR-8086
- hsa-miR-92a-3p
- hsa-miR-92b-3p
- hsa-miR-939-3p

microRNA set: TIRAP-dependent toll-like receptor 4 signaling pathway (GO:0035665)
